Metabotropic glutamate receptor group III pathway
Homo sapiens, Harmonizome dataset PANTHER Pathways

Link: http://www.pantherdb.org/pathway/pathDetail.do?clsAccession=P00039
Set type: pathway
Association: protein-pathway associations from curated pathways
Measurement: association by literature curation

Genes (54):
ADCY10, CACNA1A, CACNA1B, CACNA1E, CACNB1, GNAI1, GNAI2, GNAI3, GNGT2, GRIA1, GRIA2, GRIA3, GRIA4, GRIK1, GRIK2, GRIK3, GRIK4, GRIK5, GRIN1, GRIN2A, GRIN2B, GRIN2C, GRIN2D, GRIN3A, GRM1,
GRM4, GRM5, GRM6, GRM7, GRM8, PRKACA, PRKACB, PRKACG, PRKAR1A, PRKAR1B, PRKAR2A, PRKAR2B, PRKX, SLC17A7, SLC1A1, SLC1A2, SLC1A3, SLC1A6, SLC1A7, SNAP23, SNAP25, SNAP29, STX1A, STX1B, VAMP1,
VAMP2, VAMP3, VAMP8, VTI1A
